Organism: Homo sapiens
Source: miEAA, miRTarBase mature

microRNAs (54):
hsa-miR-4257, hsa-miR-377-5p, hsa-miR-1306-5p, hsa-miR-4522, hsa-miR-5089-3p, hsa-miR-6086, hsa-miR-3622a-3p, hsa-miR-1227-3p, hsa-miR-3612, hsa-miR-4795-3p, hsa-miR-606, hsa-miR-3622b-3p, hsa-miR-3160-3p, hsa-miR-10b-5p, hsa-miR-128-3p, hsa-miR-4684-5p, hsa-miR-558, hsa-miR-4421, hsa-miR-4682, hsa-miR-1827, hsa-miR-181d-5p, hsa-miR-2467-3p, hsa-miR-181a-5p, hsa-miR-455-3p, hsa-miR-650,
hsa-miR-4252, hsa-miR-1247-3p, hsa-miR-10a-5p, hsa-miR-6818-3p, hsa-miR-6754-3p, hsa-miR-5186, hsa-miR-3146, hsa-miR-4487, hsa-miR-513a-5p, hsa-miR-6511a-5p, hsa-miR-16-5p, hsa-miR-181b-5p, hsa-miR-6732-3p, hsa-miR-339-5p, hsa-miR-550b-2-5p, hsa-miR-5699-3p, hsa-miR-6499-3p, hsa-miR-6516-5p, hsa-miR-181c-5p, hsa-miR-1910-3p, hsa-miR-4262, hsa-miR-593-3p, hsa-miR-5705, hsa-miR-27a-3p, hsa-miR-412-3p,
hsa-miR-6895-3p, hsa-miR-543, hsa-miR-4724-5p, hsa-miR-27b-3p

microRNA set: MRPS14
